GO term: RNA polymerase II cis-regulatory region sequence-specific DNA binding
Species: Sus scrofa
Database: Gene Ontology annotations
Description: Binding to a specific upstream regulatory DNA sequence (transcription factor recognition sequence or binding site) located in cis relative to the transcription start site (i.e., on the same strand of DNA) of a gene transcribed by RNA polymerase II.
Identifier: GO:0000978
Parent terms: is a RNA polymerase II transcription regulatory region sequence-specific DNA binding; is a cis-regulatory region sequence-specific DNA binding
Child terms with annotated genes: serum response element binding (1); sterol response element binding (2); estrogen response element binding (10); cAMP response element binding (9); retinoic acid-responsive element binding (5); vitamin D response element binding (3); E-box binding (49); N-box binding (1)
Aspect: molecular function
Evidence codes: IBA biological aspect of ancestor; IEA electronic annotation; ISS sequence or structural similarity

Genes annotated directly (15):
- ATF4 (activating transcription factor 4): contributes to, IEA
- ATF6B (activating transcription factor 6 beta): contributes to, IEA
- F1RTW1: enables, ISS
- FOXO1 (forkhead box O1): enables, ISS; IBA
- HOXB1 (homeobox B1): contributes to, IEA | enables, IBA; IEA
- MEF2A (myocyte enhancer factor 2A): enables, ISS; IBA
- NFYA (nuclear transcription factor Y subunit alpha): contributes to, IEA | enables, IEA
- NFYB (nuclear transcription factor Y subunit beta): contributes to, IBA; IEA
- SNAPC3 (small nuclear RNA activating complex polypeptide 3): contributes to, IBA
- SNAPC4 (small nuclear RNA activating complex polypeptide 4): contributes to, IBA
- SOX10 (SRY-box transcription factor 10): enables, ISS; IBA; IEA
- SOX4 (SRY-box transcription factor 4): enables, ISS; IBA; IEA
- SOX9 (SRY-box transcription factor 9): enables, IBA; IEA; ISS
- TCF15 (transcription factor 15): contributes to, IEA
- TP53 (tumor protein p53): enables, ISS; IBA

Genes annotated directly: enables, IBA; IEA (224):
ARNT ATF3 ATF6 BACH1 BATF BATF3 BCL11A BHLHE40 BHLHE41 BMAL2 CC2D1B CEBPA CEBPD CEBPE CEBPG CIART CREB3 CTCFL DACH1 DLX3 DLX4 DLX5 EBF1 EBF2 EGR1
EGR2 EN1 FEZF1 FEZF2 FOSB FOSL1 FOSL2 FOXA1 FOXC1 FOXC2 FOXD1 FOXF1 FOXI1 FOXJ1 FOXJ2 FOXK2 FOXO3 FOXP3 FOXQ1 FOXS1 GATA1 GATA3 GATA4 GATA5 GATA6
GCM1 GLI2 GLI3 GRHL1 GSC GZF1 HELT HESX1 HEYL HHEX HINFP HIVEP1 HOXA10 HOXA13 HOXA2 HOXA5 HOXA7 HOXA9 HOXB3 HOXB5 HOXB7 HOXC11 HOXC4 HOXD13 HSF1
HSF2 HSF4 INSM1 IRF3 IRF4 IRF9 IRX3 JDP2 JUN JUNB KCNIP3 KDM6A KLF15 KLF16 KLF5 KLF6 MAFA MAFB MAFG MAZ MEIS2 MEOX1 MEOX2 MESP1 MIXL1
MLXIPL MTF1 MXD1 MYBL1 MYBL2 MYC MYCN MYOD1 MYOG MYPOP MZF1 NACC2 NANOG NFATC2 NFATC3 NFATC4 NFIA NFIB NFKB1 NHLH2 NKX2-1 NKX2-5 NKX2-6 NKX2-8 NKX3-1
NKX3-2 NKX6-2 NKX6-3 NR1D1 NR1D2 NR1H2 NR1H4 NR2C1 NR2E1 NR2E3 NR2F1 NR2F6 NR4A2 NR5A1 NRL ONECUT1 ONECUT2 OTX1 OVOL1 PATZ1 PAX1 PAX4 PAX5 PBX1 PDX1
PITX3 PKNOX1 PLAG1 POU2F1 POU2F3 POU3F2 POU4F1 POU4F2 POU4F3 POU5F1 PPARA PRDM5 PROX1 PRRX1 RARA RAX RAX2 REL RELA RELB SATB2 SIX2 SIX3 SIX4 SIX5
SIX6 SKIL SMAD4 SMAD5 SNAI3 SOX1 SOX11 SOX18 SOX21 SOX8 SP1 SREBF1 SREBF2 ST18 STAT5A TAL1 TCF12 TCF3 TCF7L2 TCFL5 TEAD2 TEAD4 TFAP4 TFCP2L1 TFE3
TGIF1 THAP1 THAP11 TP73 UBP1 WT1 ZBTB14 ZBTB17 ZBTB2 ZBTB7A ZBTB7B ZFHX3 ZGPAT ZNF143 ZNF148 ZNF202 ZNF217 ZNF219 ZNF239 ZNF281 ZNF536 ZNF639 ZNF644 ZNF692

Genes annotated directly: enables, IBA (527):
ZNF174 A0A287ACV2 STAT3 FOXD3 LOC100157664 ZNF283 GLIS1 POU2F2 RFX1 A0A8W4FAS3 ZNF697 A0A8W4FQR6 LOC100627632 FOXP4 FOXL3 STAT2 ZNF227 RFX5 ZBTB34 ZNF471 A0A5G2QHX7 LOC110257907 KLF7 NHLH1 SP9
ZNF135 A0A5G2QZ84 HOXB4 ZBTB7C F1SEY5 ZBTB24 A0A5G2R286 ZNF689 A0A5G2QDW9 POU1F1 HES3 TCF7L1 ZNF691 SKOR1 ZNF22 HIVEP2 LOC102160361 ZNF75D SOX12 A0A287BSZ5 ZSCAN16 LOC100511379 LOC110261320 NR1I3 EMX1
A0A5G2QUA8 CARF ZNF473 ZNF444 ZNF81 FOXE3 ZNF652 LOC100623035 PROP1 ONECUT3 ZNF514 A0A8W4FGS2 ZNF772 CC2D1A ZSCAN20 HOXD10 HOXA1 ZNF683 LOC110255247 A0A287B062 A0A286ZVX9 HOXC5 FOXP2 A0A8W4F9T2 ZNF260
ZNF584 EVX2 HEY2 SKOR2 I3LTP2 LOC100525433 ZNF215 A0A286ZY63 DPRX HOXC9 DBP INSM2 PPARD ZNF114 ZNF8 ZNF713 A0A5G2QK82 A0A5G2RCB7 F1RQ46 SMAD9 ZNF793 NR2F2 ZNF496 IKZF5 ZNF892
HOXC10 ZSCAN30 NKX2-4 ZKSCAN4 ZNF76 LOC100623639 SOX3 NKX6-1 LRRFIP1 MSGN1 ZNF182 A0A5G2QGV0 DMTF1 IRX6 MAF ZIC1 MEF2B ZNF251 EBF3 ZNF510 FOXA3 STAT1 LOC100514110 ZNF311 LOC106508762
HBP1 A0A8W4FIB7 SLC2A4RG POU3F4 ZNF280B ZFHX4 SOX17 SMAD3 ZFP90 ZNF184 LOC100516355 ZNF516 EVX1 MAFF HES5 LOC110261321 ZNF594 PAX2 PROX2 LOC100520720 NPAS2 EGR4 MYF5 GFI1B A0A287AI91
ZNF79 ZNF333 A0A5G2RF71 LOC100157987 ZNF569 LOC110257872 ZFP14 ZNF304 MXI1 FOXD4 PKNOX2 HDX ZIC5 LOC106504154 FOXK1 ZBTB11 ZNF181 ZNF398 A0A8W4F838 A0A8W4FKA7 F1RKN1 ZFX ZNF391 ZKSCAN5 LOC100620532
LOC100738134 HOXD9 A0A5G2QA61 SP2 RFX8 ZNF41 SRY ZNF71 LOC100626048 MYT1 ZNF567 ZNF354B FOXI3 EMX2 LOC100521785 HES6 LOC110257891 LOC110257873 ZBTB22 ZNF544 NKX1-1 ZSCAN26 LOC110261309 ZNF367 DMRT2
ZSCAN31 ZNF276 SOX14 ZNF23 ZNF789 CRX ZNF2 IKZF3 DLX2 LOC110261311 HOXD1 TP63 PAX3 THRA MNT HOXA4 EN2 SP5 ZNF570 MAFK GLI4 SOX7 MEF2C A0A8D1RWB4 ZNF24
A0A5G2R220 ZNF623 KLF17 LOC100517149 ZBTB49 ZNF613 TFEC A0A286ZK45 DLX6 HOXC13 NKX1-2 SNAI1 ZNF274 ZNF189 ZNF12 FOXB2 A0A8W4F752 ZNF513 ZNF322 ZNF865 LOC100514469 ZSCAN10 ZNF470 A0A287A0S5 HNF1B
SOHLH2 LOC102158190 A0A287B3D1 SOX6 NOBOX ZKSCAN8 HOXB6 ZNF829 VAX2 ZBTB32 POU6F2 MXD4 A0A5G2R9I0 ZNF213 ZNF317 FOXD2 ZNF581 A0A5G2RD63 LOC100513362 ZNF212 ZNF783 SCRT1 ZNF396 HOXB2 NFATC1
FOXL1 A0A8W4FH67 SP7 POU3F1 ZNF341 ZNF648 ZNF232 RFX3 ZNF32 ZBTB48 ZBTB12 A0A287BI96 A0A5G2QIC6 ZNF263 HLF LOC102163337 ZSCAN29 ZFHX2 GSC2 USF2 ZNF483 F1RP82 ZNF572 IRF5 RBAK
F1SCP6 A0A287A520 NR4A1 ZBTB37 ZNF331 ZNF397 FOXL2 HSF5 IRF6 OVOL3 ZNF628 TEF IRX5 ZNF835 ZBTB20 A0A5G2QRU4 ZNF165 THRB FOXO4 SOX5 FOXA2 NFIC FOXJ3 PRRX2 PLAGL1
HOXA3 A0A5G2QFV9 ZNF467 GLIS3 HES4 OVOL2 DACH2 GMEB2 A0A287BG79 VDR BMAL1 KLF14 LOC110261286 A0A287AVL6 RFX7 ZIC4 A0A5G2RK01 A0A287B4F4 LOC110259662 ZBTB41 MLXIP FOXF2 HOXC6 LOC100737823 ZKSCAN2
ZNF852 GFI1 ZNF577 MXD3 ZBTB43 DMRT3 FOS NKX2-3 GCM2 SNAI2 HEY1 KLF12 ZNF527 HIC2 ZNF236 ZNF554 ZBTB8B ZNF646 A0A5G2QDM0 ZNF7 FOXE1 ZNF583 A0A8W4FN54 RARG ZNF287
A0A5G2QTF7 ZBTB38 ZNF529 HOXB13 A0A5G2R0N0 ZBTB6 HOXD4 A0A8W4FA24 A0A5G2QH96 GLIS2 ZSCAN23 SCRT2 ZNF624 ZBTB45 HES7 DMRTA1 FOXB1 TGIF2 A0A5G2QLC4 A0A5G2R2K6 F1RWE6 IKZF2 ZNF630 IRX2 ZBTB8A
A0A286ZU60 ZIC2 A0A8W4FHF0 KLF9 PITX2 EBF4 ZNF575 SP8 LOC100737756 ZNF704 A0A5G2R160 LOC106504178 BATF2 ZNF711 ZNF408 ZSCAN12 ZNF382 PBX2 ZNF521 STAT5B ZNF784 LOC110257895 BSX RFX2 LOC100517731
LOC110261288 NR5A2 A0A8W4FAQ8 ZNF771 IKZF4 A0A286ZU77 ZSCAN9 ZNF649 A0A5G2RE51 PRDM16 ZNF280D RARB ZFAT IRX4 ZNF664 A0A8W4FMG0 LOC110257904 E4F1 ZNF565 LOC100520903 ZKSCAN1 KDM6B HOXB8 LOC102165847 HOXD3
ZNF662 RFX6 ZSCAN25 ZNF140 A0A5G2REV4 ZBTB26 ZNF568 LOC106504195 FOXO6 A0A287AVR8 MYF6 MESP2 A0A5G2R591 LOC110261313 LOC100513741 PBX4 POU3F3 LYL1 GRHL3 MYB A0A4X1U5U3 SP6 KLF8 ZFP28 NR1I2
IRX1 F1SCQ2 DMRT1 A0A287ALJ8 IKZF1 ZNF502 SKI HOXA11 ZBTB33 HOXD11 A0A8W4FM57 VAX1 ZFP1 ZFP82 LOC110257906 NKX2-2 LOC100739480 F1SCQ0 ZNF296 TEAD3 LOC100738050 A0A5G2QBJ8 ZNF449 LOC110261334 RUNX3
ZEB1 LOC110261314 ZNF18 ZNF146 HOXB9 GTF3A NACC1 GRHL2 MEIS3 FOXI2 HES2 DMRTA2 REPIN1 MKX ZNF358 ZBTB9 A0A5G2QTQ5 ZNF454 ZBTB39 DLX1 SATB1 LOC100516615 POU6F1 ZNF366 A0A5G2QX31
NOTO ZNF821

Genes annotated directly: enables, IEA; IBA (30):
NFE2L2, TFEB, NFAT5, EOMES, TBX6, HNF4G, E2F6, TBX4, TBX5, E2F1, HNF4A, E2F4, TBX18, MGA, E2F5, TBR1, E2F2, TBX1, TBX15, TBX21, TBX19, E2F3, TBX22, TBX20, E2F8,
NFE2, E2F7, RBPJL, TBX10, NFE2L3

Genes annotated directly: enables, IEA (110):
- ASCL5 (achaete-scute family bHLH transcription factor 5)
- PBX3 (PBX homeobox 3)
- NEUROD1 (neuronal differentiation 1)
- ZNF410 (zinc finger protein 410)
- ERG (ETS transcription factor ERG)
- ASCL2 (achaete-scute family bHLH transcription factor 2)
- RAD23B (RAD23 homolog B, nucleotide excision repair protein)
- CXorf65
- PAX6 (paired box 6)
- H2AZ1 (H2A.Z variant histone 1)
- HAND1 (heart and neural crest derivatives expressed 1)
- MSC (musculin)
- OTX2 (orthodenticle homeobox 2)
- TBX3 (T-box transcription factor 3)
- MTA1 (metastasis associated 1)
- RFX4 (regulatory factor X4)
- TFAP2B (transcription factor AP-2 beta)
- CHD2 (chromodomain helicase DNA binding protein 2)
- THRAP3 (thyroid hormone receptor associated protein 3)
- CHD7 (chromodomain helicase DNA binding protein 7)
- ETV4 (ETS variant transcription factor 4)
- SUZ12 (SUZ12 polycomb repressive complex 2 subunit)
- SMYD3 (SET and MYND domain containing 3)
- TET1 (tet methylcytosine dioxygenase 1)
- TFAP2C (transcription factor AP-2 gamma)
- BACH2 (BTB domain and CNC homolog 2)
- CREB1 (cAMP responsive element binding protein 1)
- NFIL3 (nuclear factor, interleukin 3 regulated)
- IRF1 (interferon regulatory factor 1)
- ZBTB16 (zinc finger and BTB domain containing 16)
- LOC102165761 (heterogeneous nuclear ribonucleoprotein U)
- ETV6 (ETS variant transcription factor 6)
- ZNF277 (zinc finger protein 277)
- ETV1 (ETS variant transcription factor 1)
- ELF4 (E74 like ETS transcription factor 4)
- RBPJ (recombination signal binding protein for immunoglobulin kappa J region)
- SMAD2 (SMAD family member 2)
- ATF2 (activating transcription factor 2)
- CFP (complement factor properdin)
- NR6A1 (nuclear receptor subfamily 6 group A member 1)
- SOX30 (SRY-box transcription factor 30)
- CUX2 (cut like homeobox 2)
- ESR1 (estrogen receptor 1)
- GTF2IRD1 (GTF2I repeat domain containing 1)
- CALCOCO1 (calcium binding and coiled-coil domain 1)
- NKRF (NFKB repressing factor)
- NEUROD6 (neuronal differentiation 6)
- PER1 (period circadian regulator 1)
- EPAS1 (endothelial PAS domain protein 1)
- ASCL1 (achaete-scute family bHLH transcription factor 1)
- NPAS4 (neuronal PAS domain protein 4)
- ETS1 (ETS proto-oncogene 1, transcription factor)
- SRF (serum response factor)
- CDX4 (caudal type homeobox 4)
- ESRRA (estrogen related receptor alpha)
- MED12 (mediator complex subunit 12)
- RXRA (retinoid X receptor alpha)
- NSD1 (nuclear receptor binding SET domain protein 1)
- GSX1 (GS homeobox 1)
- TARDBP (TAR DNA binding protein)
- CDX1 (caudal type homeobox 1)
- SMARCA4 (SWI/SNF related, matrix associated, actin dependent regulator of chromatin, subfamily a, member 4)
- HIF3A (hypoxia inducible factor 3 subunit alpha)
- NRIP1 (nuclear receptor interacting protein 1)
- KDM1A (lysine demethylase 1A)
- NFKBIZ (NFKB inhibitor zeta)
- ATOH1 (atonal bHLH transcription factor 1)
- SPIC (Spi-C transcription factor)
- CLOCK (clock circadian regulator)
- LEF1 (lymphoid enhancer binding factor 1)
- NCOA2 (nuclear receptor coactivator 2)
- MITF (melanocyte inducing transcription factor)
- ZNF668 (zinc finger protein 668)
- SAFB (scaffold attachment factor B)
- TFAP2E (transcription factor AP-2 epsilon)
- RBL2 (RB transcriptional corepressor like 2)
- ELF1 (E74 like ETS transcription factor 1)
- TLX1 (T cell leukemia homeobox 1)
- DHX9 (DExH-box helicase 9)
- ISL1 (ISL LIM homeobox 1)
- PHOX2B (paired like homeobox 2B)
- YAP1 (Yes1 associated transcriptional regulator)
- ELF3 (E74 like ETS transcription factor 3)
- CDX2 (caudal type homeobox 2)
- NR3C1 (nuclear receptor subfamily 3 group C member 1)
- NEUROG3 (neurogenin 3)
- NR1H3 (nuclear receptor subfamily 1 group H member 3)
- TBX2 (T-box transcription factor 2)
- NLRC5 (NLR family CARD domain containing 5)
- HDAC5 (histone deacetylase 5)
- PGR (progesterone receptor)
- ZBED1 (zinc finger BED-type containing 1)
- TET3 (tet methylcytosine dioxygenase 3)
- ATF7 (activating transcription factor 7)
- HDAC6 (histone deacetylase 6)
- ETV2 (ETS variant transcription factor 2)
- ARX (aristaless related homeobox)
- NFE2L1 (NFE2 like bZIP transcription factor 1)
- MEIS1 (Meis homeobox 1)
- ZNF750 (zinc finger protein 750)
- ETS2 (ETS proto-oncogene 2, transcription factor)
- HIF1A (hypoxia inducible factor 1 subunit alpha)
- ESR2 (estrogen receptor 2)
- SPIB (Spi-B transcription factor)
- EHF (ETS homologous factor)
- GABPA (GA binding protein transcription factor subunit alpha)
- DNMT3A (DNA methyltransferase 3 alpha)
- TBXT (T-box transcription factor T)
- CREB3L2 (cAMP responsive element binding protein 3 like 2)
- SUB1 (SUB1 regulator of transcription)

Shown not to apply (2):
- A0A287AGK9: enables, IBA
- DMRTC2 (DMRT like family C2): enables, IBA

Further genes annotated to more specific terms (29):
- MYBBP1A (MYB binding protein 1a)
- AR (androgen receptor)
- USF1 (upstream transcription factor 1)
- TCF21 (transcription factor 21)
- TRIM24 (tripartite motif containing 24)
- NEUROG1 (neurogenin 1)
- ATOH8 (atonal bHLH transcription factor 8)
- RXRB (retinoid X receptor beta)
- NEUROG2 (neurogenin 2)
- CREB3L1 (cAMP responsive element binding protein 3 like 1)
- BHLHA15 (basic helix-loop-helix family member a15)
- TWIST1 (twist family bHLH transcription factor 1)
- HMGA2 (high mobility group AT-hook 2)
- OLIG3 (oligodendrocyte transcription factor 3)
- NEUROD4 (neuronal differentiation 4)
- BHLHE23 (basic helix-loop-helix family member e23)
- ESRRG (estrogen related receptor gamma)
- ATOH7 (atonal bHLH transcription factor 7)
- CRY1 (cryptochrome circadian regulator 1)
- OLIG1 (oligodendrocyte transcription factor 1)
- PTF1A (pancreas associated transcription factor 1a)
- PPARG (peroxisome proliferator activated receptor gamma)
- HES1 (hes family bHLH transcription factor 1)
- BHLHE22 (basic helix-loop-helix family member e22)
- NR3C2 (nuclear receptor subfamily 3 group C member 2)
- HAND2 (heart and neural crest derivatives expressed 2)
- OLIG2 (oligodendrocyte transcription factor 2)
- RXRG (retinoid X receptor gamma)
- NEUROD2 (neuronal differentiation 2)
